Serotonin and anxiety
Homo sapiens, Harmonizome dataset WikiPathways Pathways 2024

Link: https://www.wikipathways.org/pathways/WP3947.html
Set type: pathway
Association: protein-pathway associations from curated pathways
Measurement: association by literature curation

Genes (17):
- ADRA1A (adrenoceptor alpha 1A)
- ARC (activity regulated cytoskeleton associated protein)
- CAMK2B (calcium/calmodulin dependent protein kinase II beta)
- CRH (corticotropin releasing hormone)
- FMR1 (fragile X messenger ribonucleoprotein 1)
- FOS (Fos proto-oncogene, AP-1 transcription factor subunit)
- GABRA1 (gamma-aminobutyric acid type A receptor subunit alpha1)
- GRM1 (glutamate metabotropic receptor 1)
- HTR1A (5-hydroxytryptamine receptor 1A)
- HTR2A (5-hydroxytryptamine receptor 2A)
- HTR2C (5-hydroxytryptamine receptor 2C)
- PLCD4 (phospholipase C delta 4)
- PLEK (pleckstrin)
- POMC (proopiomelanocortin)
- PPP3CA (protein phosphatase 3 catalytic subunit alpha)
- PRKCB (protein kinase C beta)
- TRPV1 (transient receptor potential cation channel subfamily V member 1)
